Disease: Schinzel-Giedion syndrome
Species: Mus musculus
Database: Alliance of Genome Resources disease annotations
Description: An ectodermal dysplasia characterized by distinctive facial features, hydronephrosis, severe developmental delay, typical skeletal malformations, genital and cardiac anomalies, and increased tumor prevalence that has material basis in heterozygous mutation in the SETBP1 gene on chromosome 18q12.3.
Identifier: DOID:0070509
Synonyms: Schinzel-Giedion midface-retraction syndrome; SGS
Parent terms: is a autosomal dominant disease; is a intellectual disability; is a ectodermal dysplasia; is a Malformed Nails; is a Congenital Hand Deformities; is a Craniofacial Abnormalities
Evidence codes: IEA electronic annotation

Associated genes (1):
- Setbp1 (SET binding protein 1): implicated via orthology, IEA based on SETBP1 (Hsa)
